1-alkenylglycerophosphoethanolamine O-acyltransferase activity
Gallus gallus, Gene Ontology annotations

Catalysis of the reaction: 1-alkenylglycerophosphoethanolamine + acyl-CoA = 1-alkenyl-2-acyl-glycerophosphoethanolamine + CoA.

Identifier: GO:0047166
Parent terms: is a acyltransferase activity, transferring groups other than amino-acyl groups
Aspect: molecular function
Evidence codes: IEA electronic annotation

Genes annotated directly (1):
- MBOAT2 (membrane bound O-acyltransferase domain containing 2): enables, IEA
